regulation of peroxisome organization (GO:1900063)
Homo sapiens, miEAA, GO Annotations indirect mature

microRNAs (140):
hsa-miR-106a-3p, hsa-miR-106a-5p, hsa-miR-106b-5p, hsa-miR-10a-5p, hsa-miR-10b-5p, hsa-miR-1178-5p, hsa-miR-1182, hsa-miR-1249-5p, hsa-miR-1251-3p, hsa-miR-125b-2-3p, hsa-miR-1273h-5p, hsa-miR-1279, hsa-miR-1303, hsa-miR-1304-3p, hsa-miR-1307-3p, hsa-miR-130a-3p, hsa-miR-130b-3p, hsa-miR-1323, hsa-miR-1324, hsa-miR-1468-3p, hsa-miR-149-3p, hsa-miR-155-5p, hsa-miR-17-5p, hsa-miR-186-5p, hsa-miR-193a-5p,
hsa-miR-193b-5p, hsa-miR-198, hsa-miR-19a-3p, hsa-miR-19b-3p, hsa-miR-200a-3p, hsa-miR-20a-5p, hsa-miR-20b-5p, hsa-miR-21-5p, hsa-miR-25-3p, hsa-miR-27b-3p, hsa-miR-301a-3p, hsa-miR-301b-3p, hsa-miR-30b-3p, hsa-miR-30c-1-3p, hsa-miR-30c-2-3p, hsa-miR-3122, hsa-miR-3135b, hsa-miR-3153, hsa-miR-3187-3p, hsa-miR-32-5p, hsa-miR-3613-3p, hsa-miR-3620-3p, hsa-miR-363-3p, hsa-miR-3646, hsa-miR-3652,
hsa-miR-3662, hsa-miR-3666, hsa-miR-367-3p, hsa-miR-3681-5p, hsa-miR-3689a-3p, hsa-miR-3689b-3p, hsa-miR-3689c, hsa-miR-374c-5p, hsa-miR-383-3p, hsa-miR-3913-5p, hsa-miR-3974, hsa-miR-4284, hsa-miR-4295, hsa-miR-431-5p, hsa-miR-4423-5p, hsa-miR-4430, hsa-miR-4435, hsa-miR-4457, hsa-miR-450a-1-3p, hsa-miR-454-3p, hsa-miR-4662a-5p, hsa-miR-4676-5p, hsa-miR-4684-5p, hsa-miR-4695-5p, hsa-miR-4728-5p,
hsa-miR-4738-3p, hsa-miR-4755-3p, hsa-miR-4772-3p, hsa-miR-4786-5p, hsa-miR-4789-3p, hsa-miR-4796-3p, hsa-miR-483-5p, hsa-miR-513b-5p, hsa-miR-519a-3p, hsa-miR-519b-3p, hsa-miR-519c-3p, hsa-miR-519d-3p, hsa-miR-526b-3p, hsa-miR-548aa, hsa-miR-548aj-5p, hsa-miR-548ap-3p, hsa-miR-548av-3p, hsa-miR-548aw, hsa-miR-548f-5p, hsa-miR-548g-5p, hsa-miR-548n, hsa-miR-548o-3p, hsa-miR-548s, hsa-miR-548t-3p, hsa-miR-548x-5p,
hsa-miR-5580-3p, hsa-miR-5584-5p, hsa-miR-5589-3p, hsa-miR-5693, hsa-miR-575, hsa-miR-583, hsa-miR-588, hsa-miR-593-5p, hsa-miR-6089, hsa-miR-615-3p, hsa-miR-624-3p, hsa-miR-6501-5p, hsa-miR-6513-5p, hsa-miR-655-3p, hsa-miR-6733-5p, hsa-miR-6739-5p, hsa-miR-6741-3p, hsa-miR-6779-5p, hsa-miR-6780a-5p, hsa-miR-6785-5p, hsa-miR-6788-5p, hsa-miR-6797-5p, hsa-miR-6799-5p, hsa-miR-6802-3p, hsa-miR-6825-5p,
hsa-miR-6832-5p, hsa-miR-6849-5p, hsa-miR-6858-3p, hsa-miR-6865-3p, hsa-miR-6883-5p, hsa-miR-6890-3p, hsa-miR-7106-5p, hsa-miR-744-3p, hsa-miR-7977, hsa-miR-8064, hsa-miR-887-5p, hsa-miR-891a-3p, hsa-miR-92a-3p, hsa-miR-92b-3p, hsa-miR-93-5p
